Gene set: Short Middle Phalanx
Species: Homo sapiens
Database: Harmonizome dataset DisGeNET Gene-Disease Associations
Link: https://www.disgenet.org/browser/0/1/0/C1834060
Set type: disease
Association: gene-disease associations curated from genetic association studies
Measurement: genetic association by data aggregation from genome-wide association and other genetic association studies

Genes (8):
FGFR1, INTU, GDF5, TRPV4, FGFR3, HOXD13, RUNX2, FGFR2
